Organism: Homo sapiens
Source: miEAA, NPInter precursor

microRNAs (27):
hsa-mir-548n, hsa-mir-411, hsa-mir-1305, hsa-mir-150, hsa-mir-320a, hsa-mir-32, hsa-mir-99a, hsa-mir-216b, hsa-mir-222, hsa-mir-196a-2, hsa-mir-598, hsa-mir-641, hsa-mir-137, hsa-mir-30c-1, hsa-mir-6124, hsa-mir-99b, hsa-mir-98, hsa-mir-6807, hsa-mir-181d, hsa-mir-181c, hsa-mir-148a, hsa-mir-448, hsa-mir-206, hsa-mir-29c, hsa-mir-6838,
hsa-mir-194-2, hsa-mir-148b

microRNA set: OIP5-AS1
